# frontotemporal dementia and/or amyotrophic lateral sclerosis 3

Organism: Xenopus laevis
Source: Alliance of Genome Resources disease annotations
Evidence codes: IEA electronic annotation

An amyotrophic lateral sclerosis that has material basis in mutation in the SQSTM1 gene on chromosome 5q35.

Associated genes (1):
- sqstm1.L (sequestosome 1 L homeolog): implicated via orthology, IEA based on SQSTM1 (Hsa)

Identifier: DOID:0110068
Synonyms: FTDALS3
Parent terms: is a genetic disease; is a Frontotemporal Dementia and/or Amyotrophic Lateral Sclerosis
